NEURODEVELOPMENTAL DISORDER WITH MICROCEPHALY, SEIZURES, AND BRAIN ATROPHY
Rattus norvegicus, Rat Genome Database disease ontology annotations

An autosomal recessive disorder characterized by severe global developmental delay, developmental regression with loss of milestones, severe microcephaly, and brain abnormalities, primarily cerebral atrophy and hypoplasia of the corpus callosum. Affected individuals develop seizures in the first year of life; eventually they are unable to sit, feed, or communicate, and may be unresponsive to stimuli.

Identifier: DOID:9007897
Synonyms: EXOC8-RELATED CONDITION; NEDMISB
Parent terms: is a microcephaly; is a epilepsy; is a Neurodevelopmental Disorders; is a Atrophy
Evidence codes: ISO sequence orthology

Genes annotated directly (1):
- Exoc8 (exocyst complex component 8): ISO from OMIM; ISO from ClinVar PMID:25741868
